Kinase: IKBKB (inhibitor of nuclear factor kappa B kinase subunit beta)
Organism: Homo sapiens
Source: KEA3, HIPPIE library
Content: binding partners from HIPPIE

Interacting proteins (191):
TNFAIP3 COPS5 CSF2RB ITCH STK26 RICTOR SHARPIN CKAP4 MAP3K14 BCL10 TIMM50 GLI1 PICALM PLK1 ACTG1 MAP3K11 LYZ TFAP2C RAN PYCARD PARP1 IRS1 PPP1R15A MAP3K7 CCND1
PRKDC TNIP2 TRAPPC9 FLNC PPARG IFIT5 COMMD7 TUBB4A IRAK1 VHL HSP90AB1 PPP2R3C PRKCD TUBB2B IKBKB LATS2 MYH10 NLRP2 TRAF6 NFKB1 PRKCE DHCR24 ROCK1 HNRNPU TNFRSF1A
MYD88 NFKBIA COPS7A PEBP1 TRIM21 CSNK1A1 CHUK CUL3 PELI1 NEDD4L MUC1 PKM FANCA SLC25A22 MEOX2 TRAF1 CUL1 HTT CFLAR PPP1CA MAP3K8 COPS4 TPX2 CTNNB1 USP18
HIF1A CLTC EIF2AK3 TP53 FLNA NFKBIB PYGL TAB1 PSG1 TWIST1 ZC3H12A IKBKG ANGPTL8 TANK IKBKE SQSTM1 TNF RIPK2 BIRC3 IRAK2 NLRC5 TAB3 PRKCQ HSPA9 TUBA3C
BTRC PRKCA NR2C2 MALT1 NEDD8 TNFRSF10A ELP1 FKBP5 PPP2CA EGLN3 VDAC1 EPAS1 TNIK BCL2 MAVS PRKCB TGFBR1 TBK1 PRKCI SMARCC1 NGFR TSC1 DPP4 PPM1B HSPA8
CUEDC2 CASP8 CSN3 SNRPN DUS1L HSPA5 NAA20 BRAP TAB2 KLHL21 RNF8 TP73 MACROD1 CDC40 SPATA2 NCOA3 IRF3 AKT3 SASH1 RPS3 NLRX1 NFKB2 RELA JUN KEAP1
TRAF3 FKBP4 RPTOR YWHAB STAP2 TNFRSF10B RIPK1 MAP3K1 EPRS1 C1QBP HSPB1 AKT1 EIF2AK2 TRPC4AP CDC37 CSF2RA FOXO3 SRC MTOR CNTN2 IQGAP1 TRAF2 CD40 USP4 ACVR1
LRRC14 TRAF3IP2 CREBBP FAF1 MAPK14 CMC2 PRDX3 HOMER3 BIRC2 STAT3 AURKA MAP3K13 PRKCZ HSP90AA1 MAP3K3 MARK3
